# PMC2637184__F1

Organism: Homo sapiens
Source: Harmonizome dataset PFOCR Pathway Figure Associations 2024
Set type: pathway
Association: protein-pathway associations extracted from figures in published literature
Measurement: association by literature curation

New central scaffold for metastasis: parsing HEF1/Cas-L/NEDD9 (Pathway Figure Optical Character Recognition, )

Genes (19):
- AJUBA (ajuba LIM protein)
- CHAT (choline O-acetyltransferase)
- CRKL (CRK like proto-oncogene, adaptor protein)
- CXCL12 (C-X-C motif chemokine ligand 12)
- CXCR4 (C-X-C motif chemokine receptor 4)
- ECT2 (epithelial cell transforming 2)
- ERBB2 (erb-b2 receptor tyrosine kinase 2)
- FYN (FYN proto-oncogene, Src family tyrosine kinase)
- HDAC6 (histone deacetylase 6)
- ITCH (itchy E3 ubiquitin protein ligase)
- LCK (LCK proto-oncogene, Src family tyrosine kinase)
- LYN (LYN proto-oncogene, Src family tyrosine kinase)
- RHOA (ras homolog family member A)
- SMAD1 (SMAD family member 1)
- SMAD3 (SMAD family member 3)
- SMAD7 (SMAD family member 7)
- TGFA (transforming growth factor alpha)
- TPX2 (TPX2 microtubule nucleation factor)
- ZYX (zyxin)

Study: PMC2637184
Link: https://pfocr.wikipathways.org/figures/PMC2637184__F1.html
